PMC6420620-41598 2019 Article 39571.nxml--Receptome CPC Vs MSC MSC
Homo sapiens, Enrichr library Rummagene transcription factors

Study: PMC6420620
Set type: gene sets mined from supplementary tables of open-access papers
Resource: https://rummagene.com/

Genes (54):
EFNB1 PALS1 FADS1 TJP2 TNFRSF10D P4HA2 CDH5 NECAP1 MMP14 CAP2 HSPG2 ACVR2A JUP SLC39A14 CD276 ANK3 TNFRSF10C TNFRSF10B ICAM1 ABCA2 ITGA3 EMB LRRC7 FBLIM1 VMP1
PLOD1 SPTAN1 IGF2R F11R EGFR CCDC127 KCNT1 PLIN2 EPB41L3 EPHA4 ITGA2 PDZD2 CNTNAP1 TFRC TNFRSF10A PPFIA3 CD59 ADGRV1 TRPM4 DPP4 CCDC47 IL1R1 SLC7A1 VLDLR SEMA4B
EPHA2 STIM1 TTYH3 CDCP1
